regulation of transcription involved in G1/S transition of mitotic cell cycle
Homo sapiens, miEAA, miRPathDB GO Biological process mature

microRNAs (7):
hsa-miR-26a-5p hsa-miR-196b-5p hsa-miR-141-3p hsa-miR-185-5p hsa-miR-193a-3p hsa-miR-193b-3p hsa-miR-675-5p
